Disease: mirror movements 1
Species: Xenopus tropicalis
Database: Alliance of Genome Resources disease annotations
Description: A congenital mirror movement disorder characterized by mirror movements and/or agenesis of the corpus callosum that has material basis in heterozygous mutation in the DCC gene on chromosome 18q21, with incomplete penetrance.
Identifier: DOID:0070636
Synonyms: BIMANUAL SYNERGIA; congenital mirror movements; DEVELOPMENTAL SPLIT BRAIN SYNDROME; MIRROR MOVEMENTS 1 AND/OR AGENESIS OF THE CORPUS CALLOSUM; MRMV1
Parent terms: is a autosomal dominant disease; is a congenital mirror movement disorder; is a Dyskinesias
Evidence codes: IEA electronic annotation

Associated genes (1):
- dcc (DCC netrin 1 receptor): implicated via orthology, IEA based on DCC (Hsa)
